# EPHB4

Organism: Homo sapiens
Source: Harmonizome dataset KEA Substrates of Kinases
Set type: kinase
Association: substrate-kinase associations from low-throughput or high-throughput phosphoproteomics data
Measurement: association by data aggregation

EPH receptor B4. Ephrin receptors and their ligands, the ephrins, mediate numerous developmental processes, particularly in the nervous system. Based on their structures and sequence relationships, ephrins are divided into the ephrin-A (EFNA) class, which are anchored to the membrane by a glycosylphosphatidylinositol linkage, and the ephrin-B (EFNB) class, which are transmembrane proteins. The Eph family of receptors are divided into 2 groups based on the similarity of their extracellular domain sequences and their affinities for binding ephrin-A and ephrin-B ligands. Ephrin receptors make up the largest subgroup of the receptor tyrosine kinase (RTK) family. The protein encoded by this gene binds to ephrin-B2 and plays an essential role in vascular development. [provided by RefSeq, Jul 2008] (NCBI Entrez Gene Database, 2050)

Genes (2):
EPHB4 SDC3

Link: http://www.ncbi.nlm.nih.gov/gene/2050
